# Mxi1 (MAX interactor 1, dimerization protein)

Organism: Mus musculus
Source: TFLink, small-scale evidence

Targets (3):
- Ift20 (intraflagellar transport 20): chromatin immunoprecipitation assay, inferred by curator [GTRD, TRRUST]; PMID 23316056, 29087512, 27924024
- Igfbp3 (insulin-like growth factor binding protein 3): inferred by curator [TRRUST]; PMID 22008548, 29087512
- Myc (Myc proto-oncogene, bHLH transcription factor): chromatin immunoprecipitation assay, inferred by curator [GTRD, TRRUST]; PMID 14716294, 9872993, 29087512, 27924024
